Organism: Xenopus laevis
Source: Gene Ontology annotations
Aspect: biological process
Evidence codes: IDA direct assay; ISS sequence or structural similarity

Genes annotated directly (2):
- popdc1.L (popeye domain cAMP effector 1 L homeolog): acts upstream of or within, IDA PMID:20057356; ISS
- popdc1.S (popeye domain cAMP effector 1 S homeolog): acts upstream of or within, ISS

GO term: positive regulation of receptor recycling
Any process that activates or increases the frequency, rate or extent of receptor recycling.
Identifier: GO:0001921
Synonyms: up regulation of receptor recycling; up-regulation of receptor recycling; upregulation of receptor recycling
Parent terms: is a regulation of receptor recycling; is a positive regulation of macromolecule metabolic process; is a positive regulation of signaling
Regulates: positively regulates receptor recycling
